Phenotype: Squamosal suture synostosis
Species: Homo sapiens
Database: Human Phenotype Ontology gene annotations
Description: Premature closure of the squamosal suture, which is one of the lateral minor skull sutures, separating the parietal and squamous temporal bones.
Identifier: HP:6000612
Parent terms: is a Craniosynostosis

Genes with this phenotype in their diseases (1):
- TCOF1 (treacle ribosome biogenesis factor 1): Treacher Collins syndrome 1 (OMIM:154500, 1/4)
